# NONHSAG052131

Organism: Homo sapiens
Source: miEAA, NPInter mature

microRNAs (4):
hsa-miR-33a-3p, hsa-miR-33b-3p, hsa-miR-370-3p, hsa-miR-6893-3p
